Organism: Mus musculus
Source: Rat Genome Database disease ontology annotations
Evidence codes: IAGP association of genotype and phenotype; ISO sequence orthology

Genes annotated directly (2):
- Th (tyrosine hydroxylase): IAGP from MouseDO; ISO from OMIM; ISO from ClinVar PMID:10407773; 1 more
- Gch1 (GTP cyclohydrolase 1): ISO from ClinVar PMID:10987649

Disease: autosomal recessive Segawa syndrome
A dystonia that is characterized by onset in infancy of dopa-responsive dystonia and that has material basis in homozygous or compound heterozygous mutation in the tyrosine hydroxylase gene (TH) on chromosome 11p15.
Identifier: DOID:0051059
Synonyms: autosomal recessive DOPA-responsive dystonia; Dystonia, Dopa-Responsive, With Or Without Hyperphenylalaninemia, Autosomal Recessive; infantile parkinsonism, autosomal recessive; Segawa Syndrome, Autosomal Recessive; TH-deficient dopa-responsive dystonia; TH-deficient DRD
Parent terms: is a autosomal recessive disease; is a dystonia
